postsynaptic cytoskeleton
Homo sapiens, SynGO

GO term: GO:0099571

Annotated genes (1):
- MARCKS (myristoylated alanine rich protein kinase C substrate): PMID 2332803 (intacttissue, em, antibody)
